heme oxidation
Candida parapsilosis CDC317, Gene Ontology annotations

The chemical reactions and pathways resulting in the loss of electrons from one or more atoms in heme.

Identifier: GO:0006788
Synonyms: haem oxidation
Parent terms: is a heme metabolic process; part of porphyrin-containing compound catabolic process
Aspect: biological process
Evidence codes: IEA electronic annotation

Genes annotated directly (1):
- HMX1 (Hmx1p): acts upstream of or within, IEA
